NCIH1944
Homo sapiens, Harmonizome dataset CCLE Cell Line Gene CNV Profiles

disease: adenocarcinoma; non-small cell lung cancer (lung primary) (Cell Line Ontology, CLO_0008032)

Set type: cell line
Association: gene-cell line associations by copy number variation of gene across cell lines
Measurement: copy number variation by microarray

High copy number (5):
SNTG2, STYK1, POLR1A, TAS2R46, TMPRSS2

Low copy number (706):
WDR36, MST1L, PALM3, PODNL1, DCAF15, IL27RA, RLN3, CC2D1A, BRME1, GCDH, KLF1, SYCE2, IER2, STX10, DNASE2, SNORD41, TRMT1, LYL1, NACC1, JUNB, GET3, TRIR, RTBDN, BEST2, HOOK2,
PRDX2, RNASEH2A, F2RL3, SIN3B, MAST1, ARHGEF28, QPCT, KCNN1, IFI30, PIK3R2, ARRDC2, IL12RB1, RPL18A, JAK3, SNORA68, RFX1, CHERP, INSL3, B3GNT3, JUND, MIR3188, GDF15, MIR3189, LRRC25, PGPEP1,
LSM4, CYP4F3, CYP4F22, MIR1470, WIZ, PGLYRP2, RASAL3, OR10H4, OR10H5, CYP4F24P, OR10H3, OR10H1, UCA1, OR7C1, OR7A10, OR7A17, OR7A5, ZNF333, OR7C2, TEKTL1, SLC1A6, CASP14, NOTCH3, MIR639, DNAJB1,
GIPC1, PTGER1, ADGRL1, ASF1B, LOC100507373, LOC113230, PRKACA, SAMD1, ADGRE5, DDX39A, MPV17L2, LINC00905, MIR181C, NANOS3, MIR23AHG, MIR181D, MIR24-2, MIR27A, MIR23A, FAM32A, C19orf53, YJU2B, MRI1, CIB3, HSH2D,
RAB8A, ZSWIM4, RAD23A, GADD45GIP1, DAND5, FARSA, CALR, C19orf44, TPM4, CACNA1A, FBXW9, MAN2B1, DHPS, WDR83OS, WDR83, TNPO2, MAP1S, UNC13A, HAUS8, EPS15L1, TEKT5, HOMER3, DDX49, COPE, CCDC124,
FCHO1, SLC5A5, MAST3, SMIM7, LINC00661, IQCN, NDUFB7, LOC729966, SSBP4, ISYNA1, CYP4F8, CLEC17A, EPHX3, SYDE1, HACL2, BRD4, OR1I1, PKN1, CALR3, COMP, REX1BD, TMEM59L, UBA52, FKBP8, KXD1,
CRLF1, ELL, OR10H2, KLF2, RAB3A, ZNF442, ZNF799, ZNF791, ZNF564, NXNL1, MVB12A, BST2, NFIX, PLVAP, OCEL1, NR2F6, USE1, MRPL34, DDA1, GTPBP3, ANO8, PGLS, SLC27A1, NIBAN3, USHBP1,
ANKLE1, ABHD8, BABAM1, MST1P2, CAMKMT, ZNF433, ZNF763, TMEM161A, SUGP2, MEF2B, NR2C2AP, RFXANK, BORCS8, BORCS8-MEF2B, NCAN, HAPLN4, TM6SF2, ZNF491, ZNF440, ZNF833P, ZNF823, ADGRE3, ZNF627, KLHL26, CRTC1,
GDF1, CERS1, AP1M1, PDE4C, ZNF709, TMEM221, NWD1, COLGALT1, CPAMD8, CELA3A, CROCCP2, ZNF563, ARMC6, ZNF439, ZNF441, ZNF20, TMEM38A, TECR, ACP5, ZNF653, ADGRE2, CNN1, ECSIT, ELOF1, PRKCSH,
ODAD3, ELAVL3, RGL3, EPOR, SWSAP1, RAB3D, ANGPTL8, PLPPR2, TMEM205, MYO9B, KLHL4, TSSK6, YJEFN3, CILP2, NDUFA13, SLC25A42, SUGP1, ZNF878, ZNF69, LDLR, SLC35E1, ZNF625, ZNF44, ZNF788P, ZNF136,
ZNF625-ZNF20, MIR4322, EIF3G, S1PR2, DNMT1, SNORD105B, SNORD105, P2RY11, SHFL, CCDC159, KANK2, UPF1, NBPF1, ESPNP, MAU2, ZNF700, POMZP3, LOC100133091, TIMM29, YIPF2, MIR199A1, TMED1, RDH8, AKAP8, TSPAN16,
SPC24, DOCK6, LPAR2, GMIP, PBX4, ZNF682, ZNF844, MIR1181, CDC37, TYK2, PDE4A, CDKN2D, MIR1238, ATG4D, KRI1, S1PR5, XKR3, MIR638, AKAP6, PPAN-P2RY11, C19orf38, PPAN, CARM1, C3P1, QTRT1,
AP1M2, SLC44A2, AKAP8L, ZNF253, ATP13A1, ZNF101, ZNF443, LINC00663, FDX2, ZGLP1, RAVER1, FBXL12, MRPL4, ZNF559, ZNF846, ZNF177, ZNF559-ZNF177, ZNF699, OR7E24, OR7D4, ZNF812P, ZNF561, ZNF561-AS1, ZNF266, ZNF562,
OR7D2, UBL5, PIN1, ZNF426, MIR4748, ICAM1, COL5A3, ANGPTL6, ILF3-DT, ZNF506, CYP4F11, ZNF93, CT45A1, LOC641367, ZNF100, ZNF121, ZNF560, DNM2, ICAM5, ICAM4, TOP2A, ADAMTS10, ZNF414, PRAM1, ZNF493,
CYP4F2, RPL23AP82, ZNF90, SMARCA4, LINC00664, ICAM3, OLFM2, MBD3L1, MUC16, OR7G3, OR7G1, ZNF558, OR7G2, OR1M1, ACTL9, OR2Z1, CERS4, RPS28, ILF3, NDUFA7, CD320, MARCHF2, RAB11B, MIR4999, ANGPTL4,
RAB11B-AS1, HNRNPM, DYNLT5, ZNF708, ZNF430, MIR1270, ZNF486, ZNF726, ZNF43, STXBP6, ZNF681, KANK3, MYO1F, ZNF714, ZNF431, ZNF738, ZNF85, HAVCR1P1, CT45A2, GATAD2A, ZNF208, ZNF626, ZNF98, ZNF729, ZNF676,
ZNF492, GOLGA2P9, CLEC4G, CD209, CLEC4GP1, RPSA2, UQCRHL, SPEN-AS1, CDKAL1, NECAP2, ZNF254, CROCCP3, ZNF724, ZNF91, FCER2, TRAPPC5, MCEMP1, CLEC4M, PET100, STXBP2, PCP2, RETN, XAB2, LOC100128573, SRARP,
SZRD1, DDI2, SLC25A34, FBLIM1, PLEKHM2, AGMAT, ZNF728, DNAJC16, MBD3L5, MBD3L4, MBD3L3, MBD3L2, ZNF557, CPLANE2, ARHGEF19, EVI5L, FLJ22184, LYPLA2P2, CAMSAP3, CTRC, CASP9, EFHD2, EPHA2, SAXO5, ZNF358,
ZBTB17, CELA2B, LINC02914, CCL25, STK17A, TMEM82, ZNF99, TMEM51-AS1, FLJ25758, ZNF675, FBXO42, CTXN1, TIMM44, FHAD1, ARHGEF18, PEX11G, MCOLN1, SPEN, ELAVL1, SRM, EXOSC10, ANGPTL7, MTOR-AS1, MTOR, ACSBG2,
ALKBH7, CLPP, PSPN, INSR, PRAMEF17, HSF2BP, LRRC8E, TGFBR3L, SNAPC2, PRAMEF16, CELA2A, NDUFA11, NRTN, ACER1, PRR22, FBN3, CATSPERD, PRAMEF19, LOC391003, MICOS13, RPL36, HSD11B1L, LONP1, PRAMEF20, ZNF317,
MLLT1, MASP2, TARDBP, ATP13A2, VMAC, CAPS, MIR4695, ALDH4A1, TAS1R2, SDHB, FBXO6, MAD2L2, FBXO2, FBXO44, UBIAD1, DISP3, PADI6, PADI4, GTF2F1, MIR3940, KHSRP, SH2D3A, TMEM51, TRIP10, GPR108,
ADGRE4P, NBL1, CIROZ, TNFSF14, DUS3L, SAFB2, TUBB4A, EMC1, DENND1C, CRB3, LOC100506730, MRTO4, FAM43B, PLA2G2D, MUL1, CAMK2N1, RNF186, LINC01141, PLA2G2E, OTUD3, PLA2G2C, PLA2G2F, UBXN10, VWA5B1, KLHDC7A,
KEAP1, LOC100128568, RANBP3, IFFO2, DRAXIN, MIR4632, RNU6-48P, CFAP107, DHRS3, AADACL4, SLC25A41, SLC25A23, ZNRF4, NPPB, NPPA, NPPA-AS1, KIAA2013, RFX2, C3, VAV1, PDPN, MAP2K7, MIR4747, UBR4, PNPLA6,
MICOS10, MICOS10-NBL1, CD70, DFFA, TINCR, TNFSF9, HTR6, SLC66A1, AKR7A2, AKR7A3, HP1BP3, SH2D5, CDA, KIF17, UHRF1, PINK1, PLA2G2A, MTHFR, AGTRAP, ACTL8, PADI2, PRAMEF12, RCC2, PADI3, AADACL3,
CLCN6, MIIP, TNFRSF1B, CENPS, CENPS-CORT, CORT, PGD, PLIN3, TICAM1, TMIGD2, SHD, FSD1, MPND, PTPRS, STAP2, LRG1, PLIN4, FUT6, AKR7L, SEMA6B, DDOST, ARHGEF10L, TNFRSF8, LYPLA2, HMGCL,
GALE, FUCA1, CNR2, MIR7-3, MIR7-3HG, DPP9, DPP9-AS1, EBI3, HNRNPR, ZNF436, ZNF436-AS1, ARRDC5, SH3GL1, TIPE1, MYDGF, CASZ1, MIR4746, FUT3, FUT5, SAFB, ULK4, LDLRAD2, LOC100506801, PLA2G5, RBP7,
LZIC, NMNAT1, CTNNBIP1, RPL11, ID3, ELOA, ELOA-AS1, PITHD1, PADI1, ZNF257, ASAP3, LRRC38, PLOD1, MFAP2, MFN2, RAP1GAP, HTR1D, YJU2, PLIN5, CHAF1A, TEX46, ALPL, EIF4G3, PAX7, TMCO4,
UBE4B, E2F2, ANKRD24, CREB3L3, SIRT6, LILRB3, CAPZB, LILRA6, C1QA, EPHA8, ZBTB40, MIR4684, HDGFL2, WNT4, KIF1B, TCEA3, ZNF429, PRKCE, MIR3115, KDM1A, C1QC, MIR4253, SPATA21, LINC00339, CELA3B,
USP48, CDC42, NBPF3, PRDM2, IGSF21, CYP4F12
